Organism: Homo sapiens
Source: Gene Ontology annotations
Aspect: biological process
Further genes annotated only to more specific terms: 1614
Evidence codes: IDA direct assay; IMP mutant phenotype

Genes annotated directly (2):
- IL1B (interleukin 1 beta): involved in, IDA (has input RNAcentral:URS000075BC4D_9606; occurs in astrocyte) PMID:29384235
- NMD3 (NMD3 ribosome export adaptor): involved in, IMP PMID:23782956

GO term: positive regulation of RNA biosynthetic process
Any process that activates or increases the frequency, rate or extent of RNA biosynthetic process.
Identifier: GO:1902680
Synonyms: positive regulation of RNA anabolism; positive regulation of RNA biosynthesis; positive regulation of RNA formation; positive regulation of RNA synthesis; up regulation of RNA anabolism; up regulation of RNA biosynthesis
Parent terms: is a positive regulation of macromolecule biosynthetic process; is a positive regulation of RNA metabolic process; is a regulation of RNA biosynthetic process
Regulates: positively regulates RNA biosynthetic process
Child terms with annotated genes: positive regulation of single stranded viral RNA replication via double stranded DNA intermediate (2); positive regulation of DNA-templated transcription (1613)
